Organism: Macaca mulatta
Source: Gene Ontology annotations
Aspect: biological process
Evidence codes: IBA biological aspect of ancestor; IEA electronic annotation

Genes annotated directly (5):
- USH1G (USH1 protein network component sans): involved in, IEA
- AAK1 (AP2 associated kinase 1): involved in, IEA
- SMAP1 (small ArfGAP 1): involved in, IBA
- CCDC32 (coiled-coil domain containing 32): involved in, IEA
- BMP2K (BMP2 inducible kinase): involved in, IBA

Further genes annotated to more specific terms (5):
DAB2, DGKD, NEU3, UBQLN2, UNC119

GO term: regulation of clathrin-dependent endocytosis
Any process that modulates the frequency, rate or extent of clathrin-mediated endocytosis.
Identifier: GO:2000369
Synonyms: regulation of clathrin coated pit-dependent endocytosis; regulation of clathrin-mediated endocytosis
Parent terms: is a regulation of receptor-mediated endocytosis
Regulates: regulates clathrin-dependent endocytosis
Child terms with annotated genes: negative regulation of clathrin-dependent endocytosis (3); positive regulation of clathrin-dependent endocytosis (2)
